# PMC8369408-NIHMS1727018-supplement-3.xlsx-Melanocyte Bivalent BRAF-Unnamed 1 BRAF

Organism: Homo sapiens
Source: Enrichr library Rummagene kinases
Set type: gene sets mined from supplementary tables of open-access papers
Resource: https://rummagene.com/

Genes (710):
AARS2, ABCB8, ABCC10, ABCC3, ABCC9, ABHD1, ABI3, ABLIM2, ABR, ACADL, ACAN, ACD, ACOXL, ACSF2, ACSL6, ACSS3, ADAM33, ADAMTS10, ADAMTS15, ADAMTS16, ADAMTS19, ADAMTS20, ADAMTSL3, ADAP1, ADAP2,
ADCY1, ADCY2, ADGRB2, ADM2, ADORA1, ADORA2A, ADRA1D, ADRA2A, ADRB3, AFAP1L2, AGAP1, ALPG, ALPI, ALPP, ALS2CL, AMN, ANK1, ANK3, ANKK1, ANKRD27, AP1G2, AP3B2, ARC, ARHGAP22, ARHGAP23,
ARHGAP27, ARHGAP44, ARHGDIG, ARHGEF15, ARHGEF4, ARL5C, ARPP21, ASGR1, ASPG, ASPNAT, ASS1, ATG9B, ATP12A, ATP1B2, ATP2A3, ATP2C2, ATP4A, ATP6V0A2, ATP8B3, AVPR1B, B3GNT6, B4GALNT1, BAD, BCL2L11, BICDL1,
BICDL2, BLK, BMP2, BMP4, BMP8A, BMP8B, BUB1B-PAK6, C1QL3, C1QL4, CA2, CA3, CA4, CA7, CACNB2, CACNG5, CALN1, CAMK1D, CAMKV, CARMIL2, CASKIN1, CASZ1, CATSPERG, CAV3, CBX8, CCDC39,
CD8A, CDC45, CDH11, CDH15, CDH16, CDHR1, CELF5, CES2, CFD, CGB1, CGB2, CGB3, CGB5, CGB7, CGB8, CGNL1, CGREF1, CHAD, CHD5, CHKB, CHMP6, CHODL, CHP2, CHRDL2, CHRM1,
CHRM2, CHRM4, CHST13, CIAO2B, CIDEA, CILP2, CKB, CLDN11, CLDN5, CLDN6, CNIH2, CNIH3, CNMD, CNTN4, COL14A1, COL22A1, COL2A1, COL9A1, COLEC12, COMP, COX19, CPLX1, CPLX2, CPNE9, CRABP1,
CRHBP, CRTAC1, CRTC1, CRYBA2, CRYBG2, CRYGN, CTSD, CXCL12, CXCL16, CYP26A1, CYP26C1, CYP4F22, CYYR1, DEAF1, DEUP1, DGKQ, DGKZ, DLK2, DMGDH, DNAH10, DNAH11, DNAJC22, DNASE1L2, DOC2A, DOCK1,
DOK6, DPM2, DPP10, DPYSL2, DRC5, DRD4, DTX1, DUSP26, DUSP8, E4F1, ECI1, ECRG4, EFEMP1, EGFR, EIF2B5, EIF4E1B, ELANE, ELAVL4, ENPP7, ENTPD2, EPCAM, EPDR1, EPHA6, EPHA8, EPHB6,
EPO, EPPK1, EPS8L2, EREG, ERICH5, ESPN, ESR1, ESRRB, ESRRG, ESYT3, EXOC3, F12, F2RL3, FADS6, FAM131C, FAM149A, FAM162B, FAM20A, FAM78A, FBP1, FBXL15, FERD3L, FEV, FGF12, FGF13,
FGF18, FGFRL1, FIGLA, FLNC, FNDC1, FOXJ1, FOXP1, FUT1, FXYD1, FXYD7, GABRG3, GADD45G, GAL, GAL3ST2, GAS7, GASK1A, GATA2, GCOM1, GDF10, GFER, GFRA4, GGN, GHDC, GIPC1, GIPC2,
GLB1L, GMPPA, GNA14, GNAO1, GP1BB, GPC5, GPR137, GPR25, GPR50, GPR88, GPRC5C, GPRIN1, GRID2IP, GRIN1, GRIN3A, GRIN3B, GRK6, GRM4, GRM7, GUCY2D, HAP1, HAPLN4, HAS3, HCFC1R1, HCN3,
HCRT, HELT, HES2, HMCN2, HOXB13, HOXB7, HOXD10, HOXD3, HOXD4, HOXD8, HOXD9, HPCA, HPCAL4, HS3ST2, HTR2C, HTRA3, ICAM2, IDUA, IFITM10, IGFBP1, IGFBP2, IGFBP3, IGFL2, IGFL3, IGFL4,
IL13, ILF2, INO80E, INSYN2A, IRF5, ISOC2, ITGA11, ITGAM, ITGB2, ITGB4, JAG2, JPH4, JUP, KANK4, KCNA5, KCNA7, KCNAB1, KCNB1, KCNC2, KCND2, KCNF1, KCNH4, KCNH5, KCNH6, KCNJ12,
KCNJ18, KCNJ3, KCNK12, KCNK4, KCNN1, KCNN2, KCNQ1, KCNS1, KCP, KHDC1, KHDC1L, KIF19, KIRREL3, KLK10, KLK11, KLK9, KNDC1, LAD1, LAYN, LENG1, LEPR, LGI4, LHB, LHX6, LIMCH1,
LIN7A, LINGO3, LKAAEAR1, LMF1, LMO1, LMTK1, LMX1B, LOXL1, LPAR1, LRAT, LRFN1, LRG1, LRIG1, LRRC32, LRRC71, LRRN4, LSR, LTBP2, LYPD6B, MAGI1, MANEAL, MAPK8IP1, MAPK8IP2, MARK4, MARVELD3,
MATK, MCF2L, MDFI, MDGA1, MDK, MEGF6, MEIS1, MEIS3, MEIS3P1, MEIS3P2, MERTK, MGAT3, MGLL, MIOX, MLST8, MMP25, MMP28, MPO, MPV17, MSH2, MT3, MTMR14, MTMR7, MYO3A, MYZAP,
NAE1, NAGS, NALF1, NEBL, NEU4, NEUROD6, NEXMIF, NFKB2, NFKBIE, NGEF, NGF, NHERF2, NKPD1, NKX6-3, NLRP6, NODAL, NOL4, NOS3, NOVA1, NOXO1, NPDC1, NPFFR1, NPHS2, NPR1, NPTXR,
NPW, NPY, NPY1R, NPY5R, NRARP, NRG1, NRG2, NRXN1, NTF4, NTNG2, NUDT14, NXNL2, NXPH2, OGDHL, OLFM2, OPRD1, OPRK1, OPRL1, OR2I1, OR4D1, OSBP2, OTUD7A, OVOL1, OXTR, PACSIN1,
PAK6, PALM2AKAP2, PAPPA, PARD6A, PCDH20, PCSK5, PCSK9, PDCD1, PDE1B, PDE4C, PDE4D, PDIA2, PDLIM2, PDZD2, PFKP, PFN3, PGGHG, PHACTR3, PHOSPHO1, PHYHIPL, PIK3R5, PIP5K1B, PIP5KL1, PKHD1L1, PKLR,
PKN1, PLA2G2C, PLAAT5, PLCB4, PLCXD3, PLEKHM1, PLIN5, PLLP, PLPP7, PLPPR1, PLPPR5, PLXDC1, PLXDC2, PLXNA2, PNMA2, PNMT, POLR2M, PPARA, PPFIA2, PPIE, PPL, PPP1R14A, PPP1R14C, PPP1R1A, PPP1R1B,
PRDM8, PREX2, PRKCZ, PRLR, PROC, PROKR2, PRR29, PRRX2, PRSS22, PRTN3, PSD, PSD2, PSD4, PTF1A, PTGER1, PTH2R, PTPRD, PTPRO, PYY, PYY3, QRFPR, RAB37, RAMP3, RASEF, RASGEF1A,
RASGEF1B, RASGEF1C, RASL10B, RBP4, RBP7, RCN1, RERG, RET, RGS11, RGS19, RGS7BP, RGS9BP, RHCG, RIMS1, RNF157, RPS5, RPS6KA2, RRAD, RSAD1, RTN1, RTN4RL2, RUSF1, RXFP3, S1PR5, SACK1H,
SATB2, SBF1, SCN3B, SCT, SDHAF1, SEMA3F, SEMA5B, SEMA6C, SFRP4, SFRP5, SFTPD, SGCZ, SGPP2, SH2D5, SHC2, SHISA7, SHISAL2B, SHKBP1, SIAH3, SIGLEC15, SIX3, SLC12A5, SLC12A8, SLC16A11, SLC16A13,
SLC16A9, SLC17A9, SLC22A16, SLC22A23, SLC24A4, SLC25A48, SLC26A1, SLC27A6, SLC2A5, SLC34A2, SLC38A3, SLC40A1, SLC5A2, SLC5A8, SLC7A14, SLC9A2, SLC9A3, SLCO2A1, SLFN11, SLFN13, SLIT1, SNAI3, SNCB, SNORC, SOD3,
SORBS3, SORCS2, SOX8, SPEG, SPHKAP, SPINT2, SPNS2, SPOCK3, SPRED3, SPRN, SPSB4, SPTBN4, SRCIN1, ST6GALNAC4, ST6GALNAC5, ST8SIA2, STAC2, STARD3, STEAP3, STK16, STX1B, SULF2, SVEP1, SYBU, SYCP1,
SYN3, SYNE1, SYNGR3, SYNPR, SYT12, SYT2, SYT7, TACSTD2, TBX21, TC2N, TCAP, TDRD5, TFCP2L1, THOC6, THRB, TLCD3B, TLE2, TLL1, TLL2, TM6SF2, TMC4, TMEM101, TMEM121B, TMEM132E, TMEM141,
TMEM151A, TMEM151B, TMEM196, TMEM54, TMEM61, TMEM63C, TMIE, TMOD1, TNFAIP2, TNFRSF12A, TNFRSF13C, TNFRSF1B, TNXA, TNXB, TRIM31, TRIM54, TRIP13, TRMT61A, TRPC6, TSLIG3C, TSPAN2, TTBK1, TTC22, TTC39A, TTF1,
TUBA4A, UBD, UBXN10, UCN, UNC13A, UNC5B, UNC5D, UPK3A, UROC1, VAT1L, VGLL3, VIPR1, VSTM2A, VSX1, VWA2, WDR18, WDR86, WNT10A, WNT5B, YIF1A, YJEFN3, ZBTB46, ZFHX3, ZFP41, ZFYVE28,
ZMYND15, ZNF467, ZNF469, ZNF598, ZNF683, ZNF853, ZSCAN5A, ZSCAN5B, ZSCAN5C, ZSCAN5DP

Study: PMC8369408
